clathrin coat of trans-Golgi network vesicle (GO:0030130)
Caenorhabditis elegans, WormEnrichr library Coexpression Predicted GO Cellular Component 2018

Set type: genes predicted for the term from their co-expression with genes already linked to it

Genes (130):
- unc-16 (JNK-interacting protein)
- let-526 (ARID domain-containing protein)
- jac-1 (Fibronectin type-III domain-containing protein;Juxtamembrane domain-associated catenin)
- unc-63 (Acetylcholine receptor subunit alpha-type unc-63)
- hmg-1.1 (HMG box domain-containing protein)
- mls-2 (Homeobox protein mls-2)
- ceh-27 (Homeobox domain-containing protein)
- cyd-1 (G1/S-specific cyclin-D)
- avr-14 (Ig-like domain-containing protein;Neurotransmitter-gated ion-channel ligand-binding domain-containing protein)
- ceh-17 (Homeobox protein ceh-17)
- vab-23 (C4H2-type domain-containing protein)
- cmk-1 (Calcium/calmodulin-dependent protein kinase type 1)
- dgk-1 (Diacylglycerol kinase)
- eya-1 (Protein phosphatase eya-1)
- hmp-2 (Armadillo/beta-catenin-like repeat protein;Beta-catenin-like protein hmp-2)
- tbc-8 (Rab GTPase-activating protein tbc-8)
- ldb-1 (LIM domain-binding protein 1;LIM interaction domain-containing protein)
- cnt-2 (Arf-GAP with ANK repeat and PH domain-containing protein cnt-2)
- cki-1 (Cyclin-dependent kinase inhibitor 1)
- jnk-1 (Stress-activated protein kinase jnk-1)
- cbp-1 (Protein cbp-1)
- pha-4 (Defective pharyngeal development protein 4)
- wrm-1 (Armadillo repeat-containing protein wrm-1)
- ceh-44 (Homeobox protein cut-like ceh-44)
- egl-27 (Egg-laying defective protein 27;GATA-type domain-containing protein)
- efn-4 (Ephrin-4)
- dyn-1 (Dynamin)
- flh-2 (FLYWCH transcription factor 2)
- sox-2 (HMG box domain-containing protein;Transcription factor sox-2)
- grdn-1 (Girdin homolog)
- gpa-7 (Guanine nucleotide-binding protein alpha-7 subunit)
- hmp-1 (Alpha-catenin-like protein hmp-1;Vinculin)
- nhl-2 (B box-type domain-containing protein)
- zfp-1 (Zinc finger protein zfp-1)
- ceh-32 (Homeobox protein ceh-32)
- ceh-6 (Homeobox protein ceh-6)
- unc-73 (CRAL-TRIO domain-containing protein;DH domain-containing protein;Rho guanine nucleotide exchange factor 26;Triple functional domain protein)
- plx-2 (Plexin-2)
- cfi-1 (AT-rich interactive domain-containing protein cfi-1)
- src-1 (Tyrosine protein-kinase src-1)
- lin-23 (F-box domain-containing protein;F-box/WD repeat-containing protein lin-23)
- rhgf-2 (DH domain-containing protein)
- cho-1 (High-affinity choline transporter 1)
- set-16 (PHD-type domain-containing protein)
- unc-1 (Band 7 domain-containing protein;Protein unc-1)
- ten-1 (EGF-like domain-containing protein;Teneurin-1;Tox-GHH domain-containing protein)
- lat-1 (Latrophilin-like protein 1)
- irx-1 (Putative iroquois-class homeodomain protein irx-1)
- plx-1 (Sema domain-containing protein)
- magi-1 (Guanylate kinase;Membrane-associated guanylate kinase, WW and PDZ domain-containing protein 2;PDZ domain-containing protein)
- ceh-24 (Homeobox protein ceh-24)
- pros-1 (Homeobox protein prospero homolog 1)
- madf-2 (MADF domain-containing protein)
- let-711 (CCR4-NOT transcription complex subunit let-711)
- cdc-14 (Tyrosine-protein phosphatase cdc-14)
- nhr-25 (Nuclear hormone receptor family member nhr-25)
- ubc-17 (putative ubiquitin-conjugating enzyme protein 17)
- dct-1 (NIP3 homolog)
- ubc-21 (Ubiquitin-conjugating enzyme E2 21)
- ctbp-1 (C-terminal-binding protein 1)
- pptr-1 (Serine/threonine-protein phosphatase 2A regulatory subunit pptr-1)
- sam-10 (Single-stranded DNA-binding protein homolog sam-10)
- mbk-2 (Dual specificity tyrosine-phosphorylation-regulated kinase mbk-2)
- lgc-30 (Neurotransmitter-gated ion-channel ligand-binding domain-containing protein)
- tba-5 (Tubulin alpha chain)
- afd-1 (Afadin;FHA domain-containing protein;PDZ domain-containing protein)
- lin-10 (Protein lin-10)
- nsf-1 (Vesicle-fusing ATPase)
- vab-15 (Homeobox protein vab-15)
- mapk-15 (Mitogen-activated protein kinase 15)
- wnk-1 (Serine/threonine-protein kinase WNK)
- glc-3 (Ig-like domain-containing protein)
- unc-6 (Netrin unc-6)
- rab-3 (Ras-related protein Rab-3)
- dhcr-7 (7-dehydrocholesterol reductase)
- smp-1 (Sema domain-containing protein;Semaphorin-1A)
- sng-1 (Synaptogyrin homolog 1)
- lgl-1 (Lethal giant larvae homologue 2 domain-containing protein)
- cam-1 (Tyrosine-protein kinase receptor cam-1)
- din-1 (Daf-12-interacting protein 1)
- egl-2 (Potassium voltage-gated channel protein eag)
- mgl-3 (G-protein coupled receptors family 3 profile domain-containing protein)
- qui-1 (Protein qui-1)
- daf-1 (Cell surface receptor daf-1)
- sax-7 (Fibronectin type-III domain-containing protein;Neuroglian)
- alr-1 (Homeobox ARX homolog alr-1)
- best-19 (Bestrophin homolog)
- ssl-1 (Helicase ssl-1)
- dpy-27 (Chromosome condensation protein dpy-27)
- pag-3 (Zinc finger protein GFI1 homolog pag-3)
- unc-119 (Protein unc-119)
- snrp-200 (U5 small nuclear ribonucleoprotein 200 kDa helicase)
- ceh-20 (Homeobox protein ceh-20)
- scc-3 (Cohesin subunit scc-3)
- cha-1 (Choline O-acetyltransferase)
- ehs-1 (Eps15 (endocytosis protein) Homologous Sequence)
- unc-26 (Synaptojanin)
- hmr-1 (Cadherin-related hmr-1)
- egl-3 (Neuroendocrine convertase 2)
- bet-1 (Bromodomain-containing protein bet-1)
- exc-4 (Chloride intracellular channel exc-4)
- pop-1 (Protein pop-1)
- sad-1 (Serine/threonine kinase SAD-1)
- amt-3 (Putative ammonium transporter 3)
- dsh-1 (DiSHevelled related)
- wrk-1 (Ig-like domain-containing protein)
- sol-1 (Suppressor of lurcher protein 1)
- klp-11 (Kinesin-like protein)
- vab-1 (Ephrin receptor 1)
- lron-14 (eLRR (extracellular Leucine-Rich Repeat) ONly)
- gar-2 (G-protein coupled receptors family 1 profile domain-containing protein;Muscarinic acetylcholine receptor gar-2)
- klp-20 (Kinesin-like protein klp-20)
- unc-40 (Netrin receptor unc-40)
- zag-1 (Zinc finger E-box-binding homeobox protein zag-1)
- sel-8 (Protein lag-3)
- pis-1 (PAX-interacting protein 1)
- ben-1 (Tubulin beta chain)
- sax-3 (Protein sax-3)
- trr-1 (Transcription-associated protein 1)
- dpy-21 (Lysine-specific demethylase 9)
- trp-2 (Transient receptor ion channel domain-containing protein)
- egl-9 (Hypoxia-inducible factor prolyl hydroxylase)
- ncx-4 (Sodium/calcium exchanger membrane region domain-containing protein)
- twk-30 (Fibronectin type-III domain-containing protein)
- tcl-2 (T-cell defective protein 2)
- ceh-16 (Homeobox protein engrailed-like ceh-16)
- lgc-46 (putative ligand-gated ion channel 46)
- tyra-3 (G-protein coupled receptors family 1 profile domain-containing protein)
- syd-2 (Liprin-alpha)
- let-418 (Protein let-418)
